# Dlx4

Organism: Mus musculus (genes given as human orthologs)
Source: Harmonizome dataset JASPAR Predicted Mouse Transcription Factor Targets 2025
Set type: transcription factor
Association: target gene-transcription factor associations predicted using known transcription factor binding site motifs
Measurement: association by computational motif search

distal-less homeobox 4. Many vertebrate homeo box-containing genes have been identified on the basis of their sequence similarity with Drosophila developmental genes. Members of the Dlx gene family contain a homeobox that is related to that of Distal-less (Dll), a gene expressed in the head and limbs of the developing fruit fly. The Distal-less (Dlx) family of genes comprises at least 6 different members, DLX1-DLX6. The DLX proteins are postulated to play a role in forebrain and craniofacial development. Three transcript variants have been described for this gene, however, the full length nature of one variant has not been described. Studies of the two splice variants revealed that one encoded isoform functions as a repressor of the beta-globin gene while the other isoform lacks that function. [provided by RefSeq, Jul 2008] (NCBI Entrez Gene Database, 1748)

Genes (1744):
SPIN2B, VN1R5, SYCP3, PRAMEF7, OR8K3, OR5P2, OR4C15, ZNF34, OR8G5, PRL, CLDN34, DEFA6, OR4A16, OR5B3, RBMY1D, OR8H3, SPOP, OR5H15, TAS2R14, ALYREF, EIF1AY, IFNA7, OR14C36, MRGPRX1, MSANTD5,
TAS2R10, CWC22, OR7G2, OR2AG2, OR7D4, SSX4B, OR7E24, KRTAP4-3, OR5AC2, SLC22A9, SULT2A1, OR10AG1, CYP3A5, KLRC1, PRSS2, OR5D3, KRTAP10-11, OR14A2, TRIM5, OR4B1, OR5T2, SPATA31F1, OR4C11, OR5K4, OR5M11,
OR4K15, OR8D2, PCDHB5, SLCO1A2, OR2AP1, PMEL, TAAR8, OR5T3, OR56A3, OR2T5, FBXW12, LPA, OR5W2, CES1, OR4X2, OR4L1, NLRP4, CHIA, CCL21, HSD3B1, OR5AL1, OR4C45, OR5I1, SERPINB3, CRISP3,
OR7G1, OR5D18, TAS2R13, OR51F1, OR7A17, POTEA, VN1R4, OR4F17, CSTA, AADACL4, OR5M9, OR4C16, OR5K2, MNDA, APOBEC2, SERPINB9, CLEC2D, CD200R1, OR52N2, OR5K3, HAVCR1, OR5M1, OR10Q1, ZNF429, OR8D1,
OR11H7, OR10G9, GSDMC, PCDHA4, MS4A6A, OR2AK2, OR2H1, OR4C46, OR5AN1, OR8I2, SERPINB2, OR5L1, OR6C1, OR2T7, C5, OR13G1, OR6C3, OR6C70, PCDHA9, OR8U3, H2BC4, KRTAP13-3, TFEC, TCL1B, ZNF724,
OR8A1, GZMB, OR2AJ1, CYP2A7, IDI1, PCDHB3, RHOG, RGS18, OR8K5, CLINT1, OR11G2, OR9K2, FPR2, AADACL2, OR6C75, OR8B12, OR10H2, ASDURF, CERKL, NEUROD1, GSTM1, ADH7, CHGA, H4C15, TM9SF4,
OR10W1, PCDHB4, TMEM260, OR8U1, ZNF212, CDH19, OR6C76, DHRS7C, UGT1A7, TPP2, CATSPERE, CLCA4, OR5P3, PPT1, METTL2B, OR10X1, DEFB116, DMTF1, OR13C3, OR2F2, IDI2, OR52R1, GNG5B, OR5D14, ADAM20,
FAM9B, CYLC1, IRAK1BP1, OR10H3, OR56A4, ANXA10, OR4C12, OR5B12, MPZ, CD300LF, MAGEB5, MAGEB6, OR3A1, DSG1, PFKFB1, REG1B, PRKAB1, RCBTB2, LPIN2, ANKRD37, RMDN2, MTERF2, LDLR, CLEC4C, AKR1B10,
MBD3L5, OR10Z1, CES2, PHF11, NLRP9, TMEM225, ADD3, IL18RAP, OR10A3, MTMR2, CMC4, CDKAL1, CCDC172, OR4S2, ATP6V1H, CAPZA1, OR4D10, MSRB2, PRR23B, TRAT1, SPINK6, SCN2A, LY6S, OR2L13, OR11H4,
MPG, IL21, MAD1L1, NUDT1, KRT28, GTPBP1, GPR75-ASB3, GPR75, PZP, MMP1, MAGEA10, NBDY, OR2V2, RDH16, RNASE3, SCG2, PALLD, SERPINA3, SLC16A4, SPAM1, XIRP2, SERPINI2, ADCYAP1, OR4A15, OR7G3,
GLIPR1L1, TRIM43B, H2AB2, HOOK2, NIPSNAP3A, OR1S2, DSPP, YIPF4, OR6C6, ZNF780A, EPGN, KTN1, OR6B3, MMP27, DRGX, COX17, DDX18, ITM2C, ANKRD22, HNRNPC, OR10G6, PCDHGA11, MYRFL, OR51G1, GAL3ST3,
GTF2H2C, SLC10A2, BCLAF3, OLR1, ATP5F1B, SIRPB1, PLA2G4C, MC2R, LIPT2, PGAP1, INTU, TRIM31, LYG1, PIK3C2G, DPY30, VLDLR, HSPA9, SCPPPQ1, OR51F2, OR10D3, GRAMD1C, NHLH2, NTN1, CHRNA6, COPS3,
NOX4, CDC25A, ANGPTL3, CCNB3, RPL36AL, FSHB, ATP6V0D2, AVEN, CLEC12A, LRGUK, DTHD1, MICA, OR52N5, PHYHIPL, COX16, ZRANB1, CSN1S1, DCN, PCDHGA5, FRMPD4, KRTAP4-5, SDF2, OR10S1, DEFB105B, ZNF711,
OR51A7, HOXB4, TAS2R7, RLIG1, CSRNP3, PRMT2, TBPL2, PATE3, OR12D3, SLC26A7, PIGK, MLH3, METTL9, RPL28, STX8, IFT81, SERINC3, DEFB107A, RAB39B, KLHL24, TES, MGAM2, PNPT1, ZNF775, ARHGEF33,
OR10C1, SPATA46, AQP4, RNASEL, KRTAP4-12, SMARCAD1, COG7, ACACA, TADA2A, ATOH7, GPR22, VPREB1, AP4S1, IL11RA, PCDHGA10, H3Y2, SPATA17, VWA8, NUP160, RNFT2, OR4P4, OR1N1, STYX, MYH8, SPRING1,
POC5, DSG3, ZC3H12B, AURKB, CABIN1, OLFM4, EPC1, FOXN3, CNGB3, PFKM, ZNF474, RPAP1, CNTN3, UBXN11, OR5AS1, CXXC4, ZCCHC13, CPAMD8, SPRYD7, SLFN12L, MSTN, FAM171B, SLC39A3, TBX19, PCDHA8,
PDSS1, SAMSN1, MRPS6, NUP43, RERGL, TIMM9, SLC22A14, PRPF40B, OR8J3, SPINK9, HOOK3, LRRC39, BMP5, CORT, IQCJ, MS4A5, ASH2L, TAF9B, CLDN10, PCDHGA9, MATCAP2, H2BC13, BCL2A1, EFCAB5, OR6C2,
TMEM35B, NAT8, OR4E1, ZNF845, GBP6, MSR1, NXT2, OR4N5, SMIM18, TRIM6-TRIM34, STK31, OR10AD1, SEC62, OR56B2, ZNF652, MTFR2, GP2, NMS, TTC23, SYNPO2, CHRNA5, OR9A2, FEZF2, TAF7, EML6,
PSMC1, TAS2R4, CNGA1, LPAR6, ATP11B, ZFHX4, KRT222, HIPK4, SLC6A2, TBC1D1, L3MBTL4, SEPTIN11, PPM1K, PKD2L2, SMIM40, CDH10, CNPY4, TAF6, NDUFAF1, METTL18, TAF1B, TMEM232, OR2A12, TFEB, EIF4E,
HAO1, PLPP3, PLPPR2, FIRRM, RMP64, SLC60A2, HCFC1R1, ZKSCAN1, SLITRK1, CUL2, SH2D1B, IBSP, F13B, OSGEPL1, ARL13B, SIAH3, IMMP2L, OR13J1, ALAS2, SLC24A4, TMEM213, TNMD, DHX32, OR13C8, RBM4,
CSMD3, CACNA1D, MBNL1, LIPM, MRPL35, ST20-MTHFS, SFT2D1, LOC112694756, TENT5D, OR52N4, RNF121, MTPAP, M6PR, MMP12, OR4C6, C1QL2, XNDC1N, SERPINB6, MAB21L1, MFSD12, MPLKIP, SASS6, ACSM2B, PRTG, SIGLECL1,
FABP9, GPX1, LRRC10, OR1B1, PXT1, OR51Q1, TSHB, JAGN1, CWF19L2, SUCLG1, H2AL3, TEX13D, PTCH2, EXD2, CSPG5, UGT2A2, C1QTNF7, KRTAP15-1, MRPS33, AZIN2, EIF3M, POLE2, RPL22L1, ELL2, CCR3,
STX19, YPEL1, DYNC1I2, SKA1, MPHOSPH8, ALDH3A1, BCL2L15, AFF4, FDFT1, PPP1R14B, APBB1IP, DEFB4B, HDAC4, NMT1, KCNJ13, NCAM1, DCAKD, AGBL4, ADAM21, MED6, KRTAP13-2, OR6C65, HORMAD2, CPNE2, LURAP1L,
BOP1, VPS41, MRPL9, POLR2M, PRR11, SH3D19, CSTF2T, ST7L, MMUT, OR9H1, CLEC1B, MS4A7, ERCC5, DNA2, SERPINB12, GPR18, PHOSPHO2, ERMN, OR1J1, GXYLT1, C4BPA, POT1, POLR1A, AARS2, ARRDC3,
GNAT3, TINAGL1, SKIDA1, RLBP1, RBBP9, KCNAB1, ADAR, RNF113A, CFAP210, IL6ST-DT, GPATCH2, OR4F29, CRISPLD1, PARP16, SGPP2, YPEL5, TEX47, UPK1B, ROS1, LMOD2, ENTPD4, SPINK8, TMEM62, SECISBP2L, AASDH,
IL13RA2, DEFB110, GABRG1, CD36, TCEAL6, KIAA0408, HBS1L, USP21, BRCC3, MBD1, PMP22, OR5M3, DARS2, PHOX2B, RPAP2, ASTL, KIAA1210, PKIG, NEDD9, SLC14A2, RBMXL1, CCL23, CLPX, DEFB113, TESK2,
SYTL5, PIKFYVE, LRRC63, CYLD, MTDH, IDH1, MRPL41, OR5B21, SSBP3, OR10K1, FMR1NB, NPVF, FMO4, OR6N2, ITGBL1, KAT2B, OR2K2, REG1A, IFNB1, PCM1, PCDHGB1, MMP3, TENM4, TMEM63C, SNX4,
EPPIN, TREM1, OPN5, NKAP, KHDC1L, MCUR1, SEPTIN14, INSYN2B, HOXA3, LRRC9, IL10, SCFD1, OR13A1, ADAM28, PRDX5, SLCO6A1, ATOH1, CDK14, LARP7, PNKD, IL5RA, RAB18, KNG1, ZCWPW2, ZRANB3,
ISCA1, TMCO2, TLR8, SERPINA7, FAIM, SPCS2, OR2T35, FBXO34, SEC31A, NTNG2, TRIM40, ASPA, HEATR1, OR4D5, TSPYL4, MS4A1, ZSCAN12, DUSP22, FUZ, SLTM, KIF4B, PMEPA1, GLTPD2, CHAF1A, EVI5,
CMTR2, KLKB1, HAUS5, FIGN, PI4K2B, RSRP1, MRPS31, KLB, OPRM1, ADIPOQ, MAPK1IP1L, SUCNR1, GABRR3, SYF2, ADORA3, DMD, OR9Q2, TMIGD3, OR5AP2, GLMN, PPP4R1, TECTB, PPP2R3C, INS, FBLN7,
CABLES1, DGAT2L6, YTHDC2, PIGB, ECT2L, OR2Y1, RGS21, GPM6A, OR52E5, MYH1, AHCYL2, BCL11B, KNL1, KIDINS220, SERPINB7, RIMKLA, CTLA4, TAF5, TRIM26, FGF10, RIOK3, DDX23, LRRIQ1, SFMBT2, CXCL3,
TTL, HYAL4, CD300LG, RPL29, COX7B2, PCDHGA3, PHLPP2, PDHX, LIN7C, TBCA, AMTN, ALDH4A1, MEI4, AKAP17A, WSCD1, OR51B6, CP, BEX4, SLC38A1, ANKLE2, SLC19A1, TOMM22, DERL1, PKN1, BCHE,
OR2W3, TPST1, PCDHB9, IRF5, MRPL4, IRAG2, INTS6L, TAFA2, STRIT1, OR1J4, DCTN2, KLRB1, DAND5, VWC2L, XCL1, TEK, FYTTD1, MFSD8, ABHD18, OR8B8, SUPT4H1, LLGL1, XRN1, MAPK14, SPATA7,
DNAH5, TMEM74, CLPTM1, CABS1, PPP1R1C, RCOR1, SELENOT, DLGAP1, RASL11A, SULT1E1, ABCB7, DRD3, PKHD1L1, KLHL8, ACBD7, NAV2, ARMCX1, CENPW, MOGAT1, OTUD6B, RPLP1, PCDHB7, SPINK5, OR4F15, CCKAR,
ISOC2, FCER2, ING1, OR6K2, SEMA3A, CALM1, SLC17A6, QPCT, EPHA3, LRRC18, PTH2R, FBXO46, AADAC, COL11A2, TRIM22, IL36RN, FSTL5, SLC28A1, OR10G3, GREM2, ANXA3, ASCL4, COPB1, SGCG, ANKRD40,
GAPDH, OR52W1, FSD2, NEU3, TCHHL1, ARHGAP36, ZNF207, MED27, ARAP2, RBBP5, PTPRQ, OR2D3, TAMM41, ASB4, OR9G4, DIPK1C, ALKAL1, SLC35F6, LY96, TCP10L, RAD51B, MED30, PSTPIP2, ACADL, QRFPR,
VANGL2, ATP6AP2, OR4F6, ZNF25, COPA, POP5, MIOX, TRAPPC3L, SLC7A13, KMT5C, ART4, SYT4, COX7A2L, SMIM11, MAML2, CALB1, COL17A1, SULF1, TFAP2B, NEK4, ONECUT3, KPNA6, PRSS56, RNF141, TMEM167A,
CHD4, NALCN, OR2W1, OR4K1, CRISP1, RWDD3, TP53RK, LNX1, SEC23IP, CETN2, FLG, LSM14A, WDR36, PRRG4, NSDHL, MAPKAP1, CCDC91, SERPINA1, ARMC3, OR2T8, TMEM106B, PANK4, PSMB7, P2RY14, TMEFF2,
CDH12, OGFRL1, LPAR4, FHIT, DNAH7, UPF3B, SURF6, DNAJA1, SULT6B1, PHEX, CCDC141, ELAVL4, OR2A1, RNASEH1, GLIPR1L2, L3MBTL1, OR9G9, AOPEP, LHFPL7, OR8G3, STRC, MEPE, OPALIN, SKA2, OR4A47,
ZNF213, GLIPR1, KRTAP3-3, FLRT2, CEP128, RBM22, RNASEH2B, PRR32, MAP6, HDGF, NEDD8, OGT, CLRN1, SERPINB10, NSUN3, ATP6V0A1, CLK4, SFI1, TRIM29, FGF19, TTF2, SERPINC1, DCAF17, IL17D, STAG2,
METTL21C, TECTA, ITIH2, FAM110A, CNOT6L, LGI3, NEB, TTLL1, G2E3, SNRNP27, RPL23A, HINFP, CTNNB1, FABP2, SMIM10L2B, RNF43, TKTL1, OR10A2, CRISP2, KRT20, TM4SF4, GFRA3, COLEC10, SPOCK3, ZNF850,
SRL, FPR1, ATP13A4, E2F2, PCDHA5, ZNF280D, MEDAG, DTX2, DGUOK, SLCO4A1, CYB5B, KTI12, METTL8, SOAT1, MRPS35, KGD4, MALRD1, OR51E2, NFIB, TUT7, HIKESHI, BICDL2, PNMA8A, ACOD1, CEP20,
DNAI3, SYSRN, OR51C1, EOMES, KLHDC1, CTXN2, HLA-DOB, AARD, PCDHA10, PCDH12, PCDHGA8, OXA1L, PCP2, RETNLB, OR9Q1, BPIFA1, SCP2D1, TAS2R46, GATC, UCHL3, CCDC89, NWD2, ETV3, ATG4C, LBX1,
C1S, TRIM44, MYEF2, TAL2, MED18, OR1A2, CD40LG, KITLG, LRRTM3, MAGEB16, RNF14, SRI, DZANK1, ZDHHC18, AKR1E2, BARHL1, PSMC3IP, OBP2B, THOC1, ACE2, CXCL10, ABTB3, CATSPERH, TRAPPC6B, GSTZ1,
CD28, OR5B2, RHBDD1, TCERG1, AGAP2, SMIM17, ZNF276, LRRC19, MRPL15, MRPL16, ZNF146, PSKH1, OR9I1, SALL4, DCLK2, PIH1D1, LCE5A, PRRX1, ADGRF4, ZNF536, KCNH8, LRRC3B, LRIG3, TTC34, RIOK2,
DGKB, CENPL, STAP1, GMPR2, ZFAND6, CHD9, LUM, FBXW2, LCOR, OGN, SLC30A9, NME7, CASP1, ELMO2, DCBLD2, ZSCAN5B, AGTRAP, SUCLA2, PTPRR, LIPI, ACOT1, LIX1, MSX2, TLR1, OR6K3,
CNOT7, PSME1, SETX, BEST3, ALDH9A1, KDM4C, OR6F1, HEY1, ADPRHL1, BORCS7, MINDY4B, ABCB5, PCDHGA7, RPS28, IL36R, KCNS1, BRD3, TTYH2, MANBAL, AK9, CEP70, BCAS2, ASCL3, IQCB1, MACC1,
DPPA4, SENP2, FGFR1, NDUFA7, BRS3, ZNF233, APEX2, FETUB, LMO3, FGL1, SUPT6H, ENAM, GJA5, SLC4A10, PIK3CG, OR2A14, RB1CC1, APOLD1, FOXC2, SLC48A1, SMPX, GBP2, GRAMD2B, LOC107987479, DDX59-AS1,
PSMB2, ZNF839, RAB33B, ELP2, COX5B, JARID2, PLAC8, MKNK2, KIF3B, POLR3C, MAT2B, FAM50B, RNF111, LRPAP1, RHEBL1, PLSCR1, PDCL3, LMTK2, ANGEL2, TXNL4A, TFDP2, TK2, CCNC, IFNK, RBM8A,
JMJD1C, MEIOB, SETD1B, GTPBP10, WDR20, CEP44, HACD2, DENND4C, NEMF, RNF7, GMNC, F9, ZSCAN26, SEPSECS, FBXO8, FKTN, PCDHB6, NANOS1, FUCA1, LIPH, GPR52, ZMAT2, OR2A2, RHOXF1, AUNIP,
PCDHB15, ACMSD, GGACT, TLR3, S100G, DAD1, GC, GPX6, EEF1AKMT4-ECE2, VEGFD, FOXN2, PCDH20, BACC1, EFCAB10, CD247, SOS1, PNO1, HNMT, PLD3, OR5D16, MCTS1, KLHL5, CCL27, ALPK3, ENDOG,
ZNHIT6, CEACAM18, PARP4, GLMP, GEMIN2, CASK, ANXA7, TAS2R42, DDX56, MICU3, ORMDL2, FGF7, TNFSF4, RNF32, PLXNA2, RNF133, TMEM70, GIMAP4, CLCC1, RPP38, NOL3, OR4K5, OR4K2, CCL2, MFF,
TSG101, LMAN1, AGTR1, ENPP5, FOXQ1, SLC22A16, IZUMO1, IL1RAPL1, CHORDC1, PTPRD, FAM124A, BBS4, SCN10A, MRPL1, CLDN20, RGS20, CFAP52, ASB5, PROC, FMO1, OR51E1, ARID1B, SPART, WASHC3, CPAP,
TYW2, EPB41L5, GDPD4, AIDA, NUF2, TMX1, IFNE, GALNT5, CCDC90B, IL23R, PMCH, MPP4, SP8, SEC23A, DMGDH, MRPL45, UQCRC2, TBC1D31, ITGAL, NLRP14, EVI2A, EVI2B, PCNP, DDI1, MPC1,
ZNF655, SNRPD2, MND1, DCK, DCX, OR8B3, CHIC1, CTSO, IGSF6, TEFM, ITGA10, TRAPPC5, PSMG4, PATE4, POLN, PLET1, TMEM207, DNAJC10, CXCR5, PTAR1, KRTAP5-11, RINL, HS3ST5, SVIP, LIG4,
SNRPB2, CDON, EIF4ENIF1, TRIM24, DNAJC25, SCN3A, ZNF217, SLC51B, TMEM45A, UQCRB, SLC19A3, TMEM8B, HOXD11, OR6B1, MMRN1, SEC16B, POLR1E, DHRS9, MELK, ABCA7, LRRC66, BRI3BP, GUCY2C, HDHD2, HAUS2,
HAUS3, OR5F1, LZTFL1, EPHX4, DSG4, CALN1, DMAP1, ADGRG4, PRODH2, IFT74, SDR9C7, OR1I1, MED24, HABP4, PMPCB, PPP1R15B, NDUFS8, LIPF, PCDHA1, KIT, ARF4, EEF2K, CXCL17, MTMR6, TOP3B,
GJD4, CCR5, ZFP2, ABHD13, TRIP13, UGT2A1, SPRY1, PHF10, CEP43, PATJ, VXN, H2BC26, DRC9, TRIML2, VPS13B, RAB6A, SEL1L2, HOXA5, TMEM33, OR14J1, NR5A2, KBTBD7, ARL9, ARL13A, FGB,
SNCAIP, EBPL, CCDC107, P2RY12, XRRA1, DDI2, EME1, CLRN3, IL22, PRKCSH, RBFOX1, RAD21L1, MIA3, ALG9, GMDS, TMX2, CYP2J2, PIK3R4, REEP2, CCNI, KCTD5, KCNK10, OR51I1, TRMT10C, NLRP5,
POLR1B, BTBD16, FOCAD, SH3GL2, DSCAM, CHD7, TRPC5OS, QRSL1, LMBRD2, NT5M, CPSF7, TTLL9, RTN4IP1, NAA15, NDUFA5, ASPN, MED19, APTX, HEXIM2, TCP1, BLZF1, DPEP2, BTLA, NDST4, UGT1A3,
ADCK1, PI15, PGBD1, MED28, ABCC2, PSMA6, MBL2, OR2A25, RRAGB, SLC25A15, CCNT1, OR2L8, SASH1, GINS3, SOCS6, IL7R, CLVS1, TRMT13, METAP1, DTD1, SPCS3, CNNM1, GBP5, POGLUT2, CCN6,
FHIP2A, H2AP, CBY2, H3-4, DORIP1, SPMIP1, SPMIP11, BHMT, POC1A, MLXIPL, PLCL1, SERPINA2, PIANP, FBXO38, MORC3, TMEM59, IPO7, PLS1, DHRS7, CLEC16A, CPB1, TPM3, UFC1, ZNF597, FGFRL1,
ING5, SGK1, RABEPK, FOXK2, LSM10, CNOT10, OR52E2, GPCPD1, OR2T1, YIPF6, MINDY1, H1-6, ITGA4, MOBP, MARS2, HERC4, FAM111A, IL1A, MKRN2, OMD, ACSM4, NUTM2F, GPR141, ZC3H8, INPP5K,
USH2A, CDC14A, SNX15, FXYD4, NPR2, VEGFA, RSPH3, TBC1D22B, DCP1B, KATNA1, F8A1, GYPC, OGG1, NUP210L, PLXDC2, CPXCR1, NEK1, COLEC12, EIF2AK1, KLHL32, MTCL3, SMPDL3A, NPHP1, TLR7, PCCA,
ENKUR, ACYP2, TGDS, PUM3, ATP5PO, SHLD2, TMEM217B, FAM237A, LRTM3, HAGH, GPRC6A, RBPJL, KLHL14, IGIP, RGS1, HMBS, FANCL, PLA2G12A, AICDA, SAMD3, LRRK2, ANP32B, BAHCC1, NIF3L1, BCL2L2,
LAPTM4A, NUTM1, POM121L12, GJE1, PCTP, NUFIP2, TRMT2B, OR6C74, ZKSCAN8, TBC1D23, FUNDC2, SLC5A3, UBD, NAT10, AGBL3, MYNN, KLHL23, POLK, MAP4K5, HOXB7, BLOC1S5, TDO2, SPPL2A, ATG16L1, LARP4,
URB1, STC1, GCC2, TGFBR1, MYCT1, C1GALT1C1, LRRC2, PHKG2, FABP4, GRIA2, TFPI2, PSMC2, MED7, TOMM20L, FABP1, EXO1, ZNF329, DNAJC2, PCDHA3, EIF4A2, TRIM69, TRIM67, PRPS1L1, UBXN4, MTFMT,
EID3, TIMM10, KIAA0586, LAMA2, F8, GAPT, TTR, PELI1, CYP4F2, COMMD5, ZNF77, PRUNE1, FAM90A19, MZB1, GOLGA8G, HLA-DMB, CRCP, C8B, ZCCHC12, CT45A10, SNAPC5, AP4B1, PREPL, DEFB118, FAM53C,
CLCA1, ASL, NDUFAF6, OR10G2, TPO, BOLA1, DCLRE1B, KDM5D, MRPL24, MYSM1, ACTR8, ZWILCH, SLCO1B1, COX11, PER1, RBM3, GPR21, SWI5, FDPS, CACNA1E, DCUN1D1, PCDHB1, DDB1, KRTAP27-1, LCLAT1,
USP25, RNF212, LYRM2, SPAG16, CLTA, AGA, SACS, STXBP4, TLR6, USP48, H2AC21, CSTPP1, SMIM13, TPGS1, MGST3, KRT27, DEPDC1B, VPS72, TMEM35A

Link: https://ncbi.nlm.nih.gov/gene/13394
